Reduced Male Fertility MP:0001922
Mus musculus, Enrichr library MGI Mammalian Phenotype Level 4 2024

Set type: genes associated with a phenotype
Resource: http://www.informatics.jax.org/

Genes (284):
Abca1, Ace, Acrbp, Adam2, ADAM24P, Adamtsl2, Adcy3, Adgrg1, Adgrg2, Adra1b, Aff1, Agtpbp1, Aire, Alkbh5, Amh, Amhr2, Ank, Ano5, Ap1g1, Apaf1, Apob, Ar, Arid5b, Arsa, Ash1l,
Aspm, Atat1, Atcay, Atf4, Atn1, Atp8b3, Bcl6, Bdnf, Best1, Bmp8a, Btrc, Bub1, C6ORF118, Ca2, Cacna1a, Cacna2d2, Catsperz, Ccna1, Ccne2, Cdc14a, Cdc14b, Cdk2, Cdk4, Celf1, Ces5a,
Cftr, Chd7, Chdh, Chst10, Chtf18, Clcn3, Clip1, Cmtm4, Cntnap1, Cpeb1, Crem, Cs, Csf1, Csf1r, Cst3, Ctnna2, Cux1, Cyp17a1, Cyp19a1, Dcaf8, Dcx, Ddhd1, Ddr2, Dido1, Dnaja1,
E2f4, Ehd4, Elovl2, Emc10, Enkur, Epha4, Ephb6, Esr1, FAM209A, Fanca, Fance, Fancg, Fbxo38, Fkbp4, Foxa3, Foxn1, Fshr, Gabrg2, Gamt, Gba2, Gdf5, Ghr, Ghrhr, Glrb, Gmcl1,
Gpx4, Gpx5, Gria3, Grid2, Grin1, Grm7, Gtf2i, H1f7, H3-3A, Hadh, Hip1, Hmgb2, Hook1, Hoxa10, Hoxa11, Hoxd13, Hsd17b3, Hsd17b4, Hspa4l, Iftap, Igf2r, Inpp5b, Insl5, Insl6, Irs2,
Kcnj6, Kcnn2, Kctd13, Kif9, Kit, Kitl, Kmt2c, Kpna4, Lancl1, Ldhc, Lep, Lepr, Lhcgr, Lhfpl2, Lhx3, Lin28a, Lipe, Lmna, Lrp8, Lum, Lztfl1, Mafb, Magel2, Mecom, Mfge8,
Mir202, Mtm1, Mtmr14, Myo7a, Nacc1, Ncoa2, Ncoa5, Ncoa6, Ndrg3, Nf1, Nfe2l2, Nkd1, Nkx2-2, Npr2, Nr1d1, Nr2c2, Nsmf, Nsun7, Nxf2, Oca2, Odf2, Odf4, Oprm1, Or4m1, Otx2,
Ovol1, Parp11, Pate4, Pcsk4, Pcyt1b, Pgk2, Phf13, Pik3cb, Pin1, Pip5k1a, Pip5k1b, Piwil4, Pla2g3, Pla2g6, Plag1, Plcb1, Plcz1, Pltp, Polg, Pot1a, Pou5f2, Ppp1r13l, Prkar1a, Prkg1, Prlr,
Prss50, Psip1, Psme4, Ptp4a2, Pum1, Pmp22, Qki, Rad18, Rad21, Rapgef6, Rarg, Rhcg, Rln1, Rnf138, Rnf168, Rnf8, Ror2, Rpl39l, Rps21, Rxfp1, Scai, Scara5, Selenop, Semg1, Serpine2,
Sgms1, Sh2b1, Sharpin, Sirt1, Six6, Slc25a28, Slc35c1, Slirp, Smarcad1, Sms, Snai2, Sox2, Sox8, Spag9, Spata2, Spatc1l, Spink2, Strbp, Sulf2, Sycp3, Sypl1, T, Taf7l, Taldo1, Tbx3,
Tcfl5, Tekt4, Tex19.1, Thra, Tnp1, Trpv6, Tshr, Tsnaxip1, Ttc29, Ttc6, Ttll5, Txnrd3, Tyrp1, Ube3a, Usf2, Usp19, Usp2, Usp26, Vasn, Vdr, Vgf, Vipr2, Wdr11, Wdr48, Wfs1,
Wwox, Xpa, Ythdf2, Zbtb16, Zeb1, Zfp318, Zmym3, ZNF35, Zpbp2
